Organism: Homo sapiens
Source: Orphanet rare diseases and associated genes

Associated genes (1):
- ITPR3 (inositol 1,4,5-trisphosphate receptor type 3): disease-causing germline mutation(s), PMID:36302985 PMID:39270020 PMID:39560673

Disease: ITPR3-related combined immunodeficiency-ectodermal dysplasia syndrome
Identifier: ORPHA:730318
Parent terms: is a Ectodermal dysplasia syndrome; is a Syndrome with combined immunodeficiency
